Organism: Drosophila melanogaster
Source: FlyEnrichr library GO Biological Process GeneRIF Predicted zscore
Set type: genes predicted for the term from their co-expression with genes already linked to it

Genes (42):
- S (Star)
- trn (tartan)
- Traf6 (TNF-receptor-associated factor 6)
- comm (commissureless)
- drl (derailed)
- wg (wingless)
- Cip4 (Cdc42-interacting protein 4)
- nmo (nemo)
- rg (rugose)
- ogre (optic ganglion reduced)
- aPKC (atypical protein kinase C)
- shg (shotgun)
- nkd (naked cuticle)
- hbs (hibris)
- hid (head involution defective)
- EcR (Ecdysone receptor)
- Sxl (Sex lethal)
- Inx2 (Innexin 2)
- grn (grain)
- mav (maverick)
- Nrg (Neuroglian)
- sinu (sinuous)
- hth (homothorax)
- dlp (dally-like)
- tara (taranis)
- ed (echinoid)
- Toll-7 (Toll-7)
- Sema1a (Semaphorin 1a)
- Fas3 (Fasciclin 3)
- Sema2b (Semaphorin 2b)
- fz2 (frizzled 2)
- en (engrailed)
- Eph (Eph receptor tyrosine kinase)
- Ten-a (Tenascin accessory)
- ab (abrupt)
- CtBP (C-terminal Binding Protein)
- chn (charlatan)
- jing (jing)
- fj (four-jointed)
- emc (extra macrochaetae)
- noc (no ocelli)
- AGO1 (Argonaute-1)

Gene list: negative regulation of secretion (GO:0051048)
